Organism: Drosophila melanogaster
Source: FlyBase gene groups

Members (1):
- phtf (phtf)

Gene group: Phtf putative seven transmembrane domain ion channels (PHTF)
Identifier: FBgg0001854
Parent terms: subgroup of Chemoreceptors (CHEMOR)
